# increased or absent threshold for auditory brainstem response

Organism: Mus musculus (genes given as human orthologs)
Source: Harmonizome dataset MPO Gene-Phenotype Associations
Set type: phenotype
Association: gene-phenotype associations from phenotyping studies of knockout mice
Measurement: association by various assays depending on phenotype

increase in the value at which one or more sound frequencies or broadband clicks first elicits a recordable response generated by electrical activity of neurons in the ascending auditory system, or complete lack of a recordable response at any frequency or broadband click (Mammalian Phenotype Ontology, MP_0011967)

Genes (179):
ACAN, ACTG1, ADGRB1, ADGRV1, AFF3, ALG10, ALMS1, AP3B2, AP3D1, APOE, AQP4, ARSA, ARSB, ASIC3, ATOH1, ATP2B2, ATP6V0A4, ATP8A2, ATP8B1, BARHL1, BMP4, CACNA1D, CACNG2, CASP3, CCDC33,
CDH23, CDKN1B, CDKN2D, CEACAM16, CHD7, CHRNA9, CIB2, CLDN11, CLDN14, CLDN9, CLEC16A, CLIC5, CLRN1, COCH, COL11A2, COL4A3, COL4A4, COL9A1, CPLX1, CS, CYS1, DLX1, DMD, DNM1, DUOX2,
ELMOD1, EPS8L1, EPS8L2, ESPN, EYA1, FAS, FBXO2, FGF20, FGF3, FGFR1, FGFR3, FOXN1, FSCN2, FZD4, GABRA5, GABRB2, GABRB3, GATA3, GFI1, GIPC3, GJB6, GJC3, GPX1, GRID1, GRID2,
GRXCR1, HCN2, HOXB2, HPN, IDUA, IGF1, IL17RD, IRS1, ISL1, KCNA10, KCNJ10, KCNQ1, KCNQ4, KIT, LAMA2, LHFPL2, LHFPL5, LMX1A, LOC102723475, LOXHD1, LRIG1, LRP2, LRTOMT, MARVELD2, MBP,
MCOLN3, METTL24, MITF, MMP14, MPV17, MSRB3, MYH9, MYO6, MYO7A, NAGLU, NDP, NGFR, NOG, NOTCH3, NPR3, NPTN, OGFOD3, OTOF, OTOG, PAX8, PCDH15, PDZD7, PHEX, PIAS2, PITPNM1,
PJVK, PMP22, POLG, POU3F4, POU4F3, PRKRA, PSAP, RDX, RERE, RGN, RPL38, S1PR2, SALL1, SCN8A, SH3PXD2B, SIRT1, SIX1, SLC12A2, SLC12A7, SLC17A8, SLC19A2, SLC1A3, SLC26A4, SLC26A5, SLC4A7,
SLITRK6, SOBP, SOD1, SPNS2, SPRY2, SPTBN4, SRRM4, SUN1, SYNE4, SYNJ2, TBX1, TECTA, TGIF1, THRB, TMC1, TMPRSS3, TNFRSF11B, TPO, TRIOBP, TRPV4, TSHR, TUB, UCN, USH1C, USH1G,
WDTC1, ZCCHC14, ZEB1, ZNF24

Link: http://www.informatics.jax.org/searches/Phat.cgi?id=MP:0011967
